TERF2IP (Homo sapiens): relations recorded in curated interaction databases

TERF2IP interacts with ACD (IntAct/DIP/BioGRID/HPRD) [PMID 15316005, 15383534, 16880378, 26496610, 28514442, 33961781]; ADA (IntAct/BioGRID) [PMID 21044950]; ADNP (BioGRID) [PMID 34079125]; AFF4 (BioGRID) [PMID 34079125]; AHCTF1 (BioGRID) [PMID 34079125]; AHR (BioGRID) [PMID 33961781]; AIMP2 (IntAct/BioGRID) [PMID 21044950]; AK1 (IntAct/BioGRID) [PMID 21044950]; AKR1A1 (IntAct/BioGRID) [PMID 21044950]; AKR1B10 (IntAct/BioGRID) [PMID 21044950]; AKR7A3 (IntAct/BioGRID) [PMID 21044950]; AKT1 (IntAct/BioGRID) [PMID 21044950]; ANAPC4 (BioGRID) [PMID 35271311]; ANKRD11 (BioGRID) [PMID 34079125]; ANKRD49 (BioGRID) [PMID 33961781]; ANLN (BioGRID) [PMID 34079125]; ANXA5 (IntAct/BioGRID) [PMID 21044950]; ANXA8 (IntAct/BioGRID) [PMID 21044950]; ANXA8L1 (BioGRID) [PMID 21044950]; AP2B1 (IntAct/BioGRID/HPRD) [PMID 16189514]; APEX1 (IntAct/BioGRID) [PMID 21044950]; ARID1A (BioGRID) [PMID 34079125]; ARID3A (BioGRID) [PMID 34079125]; ARL4C (IntAct/BioGRID) [PMID 28514442, 33961781]; ARL4D (IntAct/BioGRID) [PMID 28514442, 33961781].
TERF2IP interacts with ARNT (BioGRID) [PMID 34079125]; ARPP21 (IntAct/BioGRID) [PMID 21044950]; ATAD5 (BioGRID) [PMID 34079125]; ATF7IP (BioGRID) [PMID 34079125]; BABAM1 (IntAct/BioGRID) [PMID 21044950]; BANP (IntAct/BioGRID) [PMID 21044950]; BAP1 (BioGRID) [PMID 34079125]; BAZ2A (BioGRID) [PMID 34079125]; BBS1 (BioGRID) [PMID 33961781]; BBX (BioGRID) [PMID 34079125]; BCL7B (IntAct/BioGRID) [PMID 21044950]; BCL7C (BioGRID) [PMID 34079125]; BCOR (BioGRID) [PMID 34079125]; BEND3 (BioGRID) [PMID 34079125]; BLM (BioGRID) [PMID 34079125]; BOD1L1 (BioGRID) [PMID 34079125]; BPTF (BioGRID) [PMID 34079125]; BRCA1 (IntAct/BioGRID) [PMID 29656893, 34079125, 34112789]; BRCA2 (BioGRID) [PMID 34079125]; BRD4 (BioGRID) [PMID 34079125, 35987950]; BRD8 (BioGRID) [PMID 34079125]; BRIP1 (BioGRID) [PMID 34079125]; BTAF1 (BioGRID) [PMID 34079125]; C11orf58 (BioGRID) [PMID 34079125]; C17orf49 (BioGRID) [PMID 34079125].
TERF2IP interacts with C1orf174 (IntAct/BioGRID) [PMID 21044950]; C1orf52 (BioGRID) [PMID 34079125]; C9orf78 (IntAct/BioGRID) [PMID 21044950, 34079125]; CACTIN (BioGRID) [PMID 34079125]; CALML3 (IntAct/BioGRID) [PMID 21044950]; CBX1 (BioGRID) [PMID 34079125]; CBX2 (BioGRID) [PMID 34079125]; CBX3 (BioGRID) [PMID 34079125]; CBX8 (BioGRID) [PMID 34079125]; CCAR1 (BioGRID) [PMID 34079125]; CCDC106 (IntAct/BioGRID) [PMID 26186194, 28514442, 33961781]; CCNT1 (BioGRID) [PMID 34079125]; CDC73 (BioGRID) [PMID 34079125]; CDCA2 (BioGRID) [PMID 34079125]; CDCA8 (BioGRID) [PMID 34079125]; CDK12 (BioGRID) [PMID 34079125]; CDK13 (BioGRID) [PMID 34079125]; CDK9 (BioGRID) [PMID 34079125]; CENPC (BioGRID) [PMID 34079125]; CFDP1 (BioGRID) [PMID 34079125]; CHAF1A (BioGRID) [PMID 34079125]; CHAF1B (BioGRID) [PMID 34079125]; CHAMP1 (BioGRID) [PMID 34079125]; CHD1 (BioGRID) [PMID 34079125]; CHD3 (BioGRID) [PMID 34079125].
TERF2IP interacts with CHD7 (BioGRID) [PMID 34079125]; CHD8 (BioGRID) [PMID 34079125]; CHMP2B (IntAct/BioGRID) [PMID 21044950]; CIC (BioGRID) [PMID 34079125]; CIZ1 (BioGRID) [PMID 34079125]; CLSPN (BioGRID) [PMID 34079125]; CMTR1 (BioGRID) [PMID 34079125]; COTL1 (IntAct/BioGRID) [PMID 21044950]; CPNE2 (IntAct/BioGRID) [PMID 21044950]; CPNE3 (IntAct/BioGRID) [PMID 21044950]; CREBBP (BioGRID) [PMID 34079125]; CRK (IntAct/BioGRID) [PMID 21044950]; CRYBB1 (IntAct/BioGRID) [PMID 21044950]; CRYGS (IntAct/BioGRID) [PMID 21044950]; CTBP1 (IntAct/BioGRID) [PMID 21044950]; CTCF (BioGRID) [PMID 34079125]; CUL3 (BioGRID) [PMID 34079125]; CUX1 (BioGRID) [PMID 34079125]; CWC15 (BioGRID) [PMID 34079125]; CWC27 (BioGRID) [PMID 34079125]; CWF19L2 (BioGRID) [PMID 34079125]; DACH1 (BioGRID) [PMID 34079125]; DBNL (IntAct/BioGRID) [PMID 21044950]; DCLRE1B (IntAct/BioGRID) [PMID 16730176, 19411856, 24981860, 26496610, 33961781]; DDX10 (BioGRID) [PMID 34079125].
TERF2IP interacts with DDX23 (IntAct/BioGRID) [PMID 21044950]; DDX24 (IntAct/BioGRID) [PMID 21044950]; DDX39A (IntAct/BioGRID) [PMID 21044950]; DDX42 (BioGRID) [PMID 34079125]; DDX55 (BioGRID) [PMID 34079125]; DGCR8 (BioGRID) [PMID 34079125]; DHX16 (BioGRID) [PMID 34079125]; DHX38 (IntAct/BioGRID) [PMID 21044950, 34079125]; DHX8 (BioGRID) [PMID 34079125]; DIDO1 (BioGRID) [PMID 34079125]; DMAP1 (BioGRID) [PMID 34079125]; DNAAF10 (BioGRID) [PMID 22863883]; DNAJC8 (BioGRID) [PMID 34079125]; DNMT1 (BioGRID) [PMID 34079125]; DNMT3A (IntAct/BioGRID) [PMID 21044950]; DPP3 (IntAct/BioGRID) [PMID 21044950]; DPY30 (BioGRID) [PMID 34079125]; E2F4 (BioGRID) [PMID 35253629]; ECT2 (BioGRID) [PMID 34079125]; EED (BioGRID) [PMID 34079125]; EIF4H (BioGRID) [PMID 34079125]; ELF2 (BioGRID) [PMID 34079125]; ELOA (BioGRID) [PMID 34079125]; EMSY (BioGRID) [PMID 34079125]; ENAH (IntAct/BioGRID) [PMID 21044950].
TERF2IP interacts with EP400 (BioGRID) [PMID 34079125]; EPAS1 (IntAct/BioGRID) [PMID 21044950]; EPS8L1 (IntAct/BioGRID) [PMID 21044950]; ERCC4 (BioGRID) [PMID 34079125]; ERCC5 (BioGRID) [PMID 34079125]; ERICH1 (BioGRID) [PMID 34079125]; ESR1 (IntAct/BioGRID) [PMID 31527615]; ESR2 (BioGRID) [PMID 29509190]; ESS2 (BioGRID) [PMID 34079125]; ETS2 (IntAct) [PMID 35914814]; EXOSC5 (IntAct/BioGRID) [PMID 24981860]; EXOSC8 (BioGRID) [PMID 34079125]; EYA3 (BioGRID) [PMID 34079125]; EZH2 (BioGRID) [PMID 27634302]; FABP2 (IntAct/BioGRID) [PMID 21044950]; FAM50A (BioGRID) [PMID 34079125]; FAS (BioGRID) [PMID 34917906]; FBL (IntAct/BioGRID) [PMID 26186194, 28514442, 33961781]; FMO2 (BioGRID) [PMID 22242598]; FOXC1 (BioGRID) [PMID 34079125]; FOXK2 (BioGRID) [PMID 34079125]; GAGE5 (IntAct/BioGRID) [PMID 21044950]; GAMT (IntAct/BioGRID) [PMID 21044950]; GATAD2A (BioGRID) [PMID 34079125]; GATAD2B (BioGRID) [PMID 34079125].
TERF2IP interacts with GGCX (IntAct/BioGRID) [PMID 26496610]; GMEB2 (BioGRID) [PMID 34079125]; GNMT (IntAct/BioGRID) [PMID 21044950]; GPATCH4 (BioGRID) [PMID 34079125]; GPKOW (IntAct/BioGRID) [PMID 21044950, 34079125]; GTF2E2 (BioGRID) [PMID 34079125]; GTF2F1 (BioGRID) [PMID 34079125]; GTF2I (BioGRID) [PMID 34079125]; GTF3C1 (BioGRID) [PMID 34079125]; GTF3C3 (BioGRID) [PMID 34079125]; GTF3C4 (BioGRID) [PMID 34079125]; GTF3C5 (BioGRID) [PMID 34079125]; H1-1 (IntAct/BioGRID) [PMID 21044950]; H2AC11 (IntAct/BioGRID) [PMID 21044950]; H2AC13 (IntAct/BioGRID) [PMID 21044950]; H2AC15 (IntAct/BioGRID) [PMID 21044950]; H2AC16 (IntAct/BioGRID) [PMID 21044950]; H2AC17 (IntAct/BioGRID) [PMID 21044950]; H2AX (IntAct) [PMID 22157895]; H4C1 (IntAct/BioGRID) [PMID 21044950, 30804502]; H4C11 (IntAct/BioGRID) [PMID 21044950, 30804502]; H4C12 (IntAct/BioGRID) [PMID 21044950, 30804502]; H4C13 (IntAct/BioGRID) [PMID 21044950, 30804502]; H4C14 (IntAct/BioGRID) [PMID 21044950, 30804502]; H4C15 (IntAct/BioGRID) [PMID 21044950, 30804502].
TERF2IP interacts with H4C16 (IntAct/BioGRID) [PMID 21044950, 30804502]; H4C2 (IntAct/BioGRID) [PMID 21044950, 30804502]; H4C3 (IntAct/BioGRID) [PMID 21044950, 30804502]; H4C4 (IntAct/BioGRID) [PMID 21044950, 30804502]; H4C5 (IntAct/BioGRID) [PMID 21044950, 30804502]; H4C6 (IntAct/BioGRID) [PMID 21044950, 30804502]; H4C8 (IntAct/BioGRID) [PMID 21044950, 30804502]; H4C9 (IntAct/BioGRID) [PMID 21044950, 30804502]; HAAO (IntAct/BioGRID) [PMID 21044950]; HAGH (IntAct/BioGRID) [PMID 21044950]; HCFC1 (BioGRID) [PMID 34079125]; HDGFL3 (IntAct/BioGRID) [PMID 21044950]; HELLS (BioGRID) [PMID 34079125]; HIVEP1 (BioGRID) [PMID 34079125]; HMGB1 (IntAct/BioGRID) [PMID 21044950]; HMGB3 (IntAct/BioGRID) [PMID 21044950]; HMGN3 (IntAct/BioGRID) [PMID 21044950]; HMGN4 (IntAct/BioGRID) [PMID 21044950]; HMGXB4 (BioGRID) [PMID 34079125]; HNF4A (BIND) [PMID 14988562]; HNRNPK (IntAct/BioGRID) [PMID 21044950]; HNRNPL (BioGRID) [PMID 28611215]; HNRNPU (BioGRID) [PMID 35831314]; HP1BP3 (BioGRID) [PMID 34079125]; HRAS (IntAct) [PMID 18596699].
TERF2IP interacts with HSPA1A (IntAct) [PMID 15383534]; HSPA1B (IntAct) [PMID 15383534]; HSPA4 (BioGRID) [PMID 15383534]; HTATSF1 (BioGRID) [PMID 34079125]; IDO1 (IntAct/BioGRID) [PMID 21044950]; IK (BioGRID) [PMID 34079125]; IKBKB (BioGRID) [PMID 34187905]; IL1RN (IntAct/BioGRID) [PMID 21044950]; INCENP (BioGRID) [PMID 34079125]; INTS1 (BioGRID) [PMID 34079125]; INTS9 (BioGRID) [PMID 34079125]; JUN (IntAct) [PMID 25609649]; KANSL3 (BioGRID) [PMID 34079125]; KBTBD6 (BioGRID) [PMID 34079125]; KBTBD7 (BioGRID) [PMID 34079125]; KDM1A (BioGRID) [PMID 34079125]; KDM2B (BioGRID) [PMID 34079125]; KDM3A (BioGRID) [PMID 34079125]; KDM3B (BioGRID) [PMID 34079125]; KDM5C (BioGRID) [PMID 34079125]; KIAA1143 (BioGRID) [PMID 34079125]; KIAA1191 (IntAct/BioGRID) [PMID 26496610]; KIF20B (BioGRID) [PMID 34079125]; KIF23 (BioGRID) [PMID 34079125]; KIF4A (BioGRID) [PMID 34079125].
TERF2IP interacts with KIFC1 (BioGRID) [PMID 34079125]; KMT2A (BioGRID) [PMID 34079125]; KMT2B (BioGRID) [PMID 34079125]; KNL1 (BioGRID) [PMID 34079125]; KNOP1 (BioGRID) [PMID 34079125]; KPNA4 (BioGRID) [PMID 34079125]; LANCL2 (IntAct/BioGRID) [PMID 21044950]; LARP7 (BioGRID) [PMID 34079125]; LEO1 (BioGRID) [PMID 34079125]; LGALSL (IntAct/BioGRID) [PMID 21044950]; LIG3 (BioGRID) [PMID 34079125]; LIN54 (BioGRID) [PMID 34079125]; LIN9 (BioGRID) [PMID 34079125]; LRIF1 (BioGRID) [PMID 34079125]; MAGOHB (IntAct/BioGRID) [PMID 21044950]; MASTL (BioGRID) [PMID 34079125]; MCM10 (BioGRID) [PMID 34079125]; MCM2 (IntAct/BioGRID) [PMID 21044950]; MCM7 (BioGRID) [PMID 35831314]; MCPH1 (IntAct/DIP) [PMID 19287395]; MDC1 (IntAct/BioGRID) [PMID 15383534, 34079125]; MDH1 (IntAct/BioGRID) [PMID 21044950]; MED1 (BioGRID) [PMID 34079125]; MED17 (BioGRID) [PMID 33961781]; MEF2D (BioGRID) [PMID 34079125].
TERF2IP interacts with MEPCE (BioGRID) [PMID 34079125]; METTL3 (BioGRID) [PMID 34079125]; MFAP1 (BioGRID) [PMID 34079125]; MGA (BioGRID) [PMID 34079125]; MKI67 (BioGRID) [PMID 34079125]; MLH1 (BioGRID) [PMID 34079125]; MNAT1 (BioGRID) [PMID 34079125]; MPG (IntAct/BioGRID) [PMID 21044950]; MPND (BioGRID) [PMID 34079125]; MRE11 (DIP/BioGRID/HPRD) [PMID 10888888, 15100233, 15383534, 19287395, 22939629, 35831314]; MRTO4 (IntAct/BioGRID) [PMID 21044950]; MSH2 (BioGRID) [PMID 34079125]; MSH3 (BioGRID) [PMID 34079125]; MT1X (IntAct/BioGRID) [PMID 21044950]; MT3 (IntAct/BioGRID) [PMID 21044950]; MTA3 (BioGRID) [PMID 34079125]; MYBL2 (BioGRID) [PMID 34079125]; MYC (BioGRID) [PMID 35013218]; MYSM1 (BioGRID) [PMID 34079125]; NACC1 (BioGRID) [PMID 34079125]; NAIF1 (IntAct/BioGRID) [PMID 21044950]; NASP (IntAct/BioGRID) [PMID 21044950]; NBN (DIP/BioGRID/HPRD) [PMID 10888888, 19287395, 22939629, 34079125, 35831314]; NCBP1 (BioGRID) [PMID 34079125]; NCOA2 (BioGRID) [PMID 34079125].
TERF2IP interacts with NCOA6 (BioGRID) [PMID 34079125]; NCOR1 (BioGRID) [PMID 34079125]; NCOR2 (BioGRID) [PMID 34079125]; NELFA (BioGRID) [PMID 34079125]; NELFE (BioGRID) [PMID 34079125]; NFATC2IP (BioGRID) [PMID 34079125]; NFIA (BioGRID) [PMID 34079125]; NFRKB (BioGRID) [PMID 34079125]; NIPBL (BioGRID) [PMID 34079125]; NOL11 (BioGRID) [PMID 34079125]; NOL3 (IntAct/BioGRID) [PMID 21044950]; NPAT (BioGRID) [PMID 34079125]; NPSR1 (IntAct/BioGRID) [PMID 28298427]; NR2C1 (BioGRID) [PMID 34079125]; NSD1 (BioGRID) [PMID 34079125]; NSD2 (BioGRID) [PMID 34079125]; NSD3 (BioGRID) [PMID 34079125]; NSRP1 (BioGRID) [PMID 34079125]; NUCKS1 (BioGRID) [PMID 34079125]; NUDT14 (IntAct/BioGRID) [PMID 21044950]; NUDT18 (IntAct/BioGRID) [PMID 21044950]; NUMA1 (IntAct/BioGRID) [PMID 21044950, 34079125]; NXNL1 (IntAct/BioGRID) [PMID 21044950]; OCM2 (IntAct/BioGRID) [PMID 21044950]; OGFR (IntAct/BioGRID) [PMID 21044950].
TERF2IP interacts with OGT (BioGRID) [PMID 32994395, 34079125]; ORC1 (BioGRID) [PMID 31160578]; ORC2 (IntAct) [PMID 16799465]; ORC3 (BioGRID) [PMID 34079125]; PABIR1 (IntAct/BioGRID) [PMID 21044950]; PACSIN2 (IntAct/BioGRID) [PMID 21044950]; PACSIN3 (IntAct/BioGRID) [PMID 21044950]; PAF1 (BioGRID) [PMID 34079125]; PAFAH1B3 (IntAct/BioGRID) [PMID 21044950]; PANK4 (BioGRID) [PMID 22863883]; PARN (BioGRID) [PMID 34079125]; PARP1 (BioGRID) [PMID 15100233, 35831314]; PAXBP1 (BioGRID) [PMID 34079125]; PCF11 (BioGRID) [PMID 34079125]; PCNP (IntAct/BioGRID) [PMID 21044950]; PCP4 (IntAct/BioGRID) [PMID 21044950]; PCYT1A (BioGRID) [PMID 34079125]; PDCD4 (BioGRID) [PMID 34079125]; PDS5A (BioGRID) [PMID 34079125]; PDS5B (BioGRID) [PMID 34079125]; PEA15 (IntAct/BioGRID) [PMID 21044950]; PGLS (IntAct/BioGRID) [PMID 21044950]; PGM1 (IntAct/BioGRID) [PMID 21044950]; PHC1 (BioGRID) [PMID 34079125]; PHC3 (BioGRID) [PMID 34079125].
TERF2IP interacts with PHF10 (BioGRID) [PMID 34079125]; PHF3 (BioGRID) [PMID 34079125]; PIAS1 (BioGRID) [PMID 34187905]; PINX1 (BioGRID) [PMID 34079125]; PML (IntAct/BioGRID) [PMID 21044950]; PMS1 (BioGRID) [PMID 34079125]; PNMT (IntAct/BioGRID) [PMID 21044950]; POGZ (BioGRID) [PMID 34079125]; POLA1 (BioGRID) [PMID 34079125]; POLA2 (BioGRID) [PMID 34079125]; POLD1 (IntAct/BioGRID) [PMID 21044950, 34079125]; POLD3 (BioGRID) [PMID 34079125]; POLR3C (BioGRID) [PMID 34079125]; POT1 (IntAct/DIP/BioGRID/HPRD) [PMID 15316005, 15383534, 16880378, 19287395, 26496610, 28514442 and 2 more]; PPIL2 (BioGRID) [PMID 34079125]; PPIL4 (BioGRID) [PMID 34079125]; PPM1G (IntAct/BioGRID) [PMID 21044950, 34079125]; PPP1R10 (IntAct/DIP/BioGRID) [PMID 19287395, 26496610, 34079125]; PPP1R2 (IntAct/BioGRID) [PMID 21044950]; PPP2R5E (BioGRID) [PMID 22863883]; PPP6R3 (IntAct/BioGRID) [PMID 21044950]; PQBP1 (BioGRID) [PMID 34079125]; PRCC (BioGRID) [PMID 34079125]; PRDX6 (IntAct/BioGRID) [PMID 21044950]; PRPF40A (IntAct/BioGRID) [PMID 26186194, 28514442, 33961781, 34079125].
TERF2IP interacts with PRX (IntAct/BioGRID) [PMID 21044950]; PSIP1 (BioGRID) [PMID 34079125]; PSMD4 (BioGRID) [PMID 34079125]; PSME3 (BioGRID) [PMID 34079125]; PTEN (BioGRID) [PMID 31685992]; PTMA (IntAct/BioGRID) [PMID 21044950]; PUF60 (BioGRID) [PMID 34079125]; PUS7 (BioGRID) [PMID 34079125]; QSER1 (BioGRID) [PMID 34079125]; RABIF (IntAct/BioGRID) [PMID 21044950]; RACGAP1 (BioGRID) [PMID 34079125]; RAD18 (BioGRID) [PMID 34079125]; RAD21 (BioGRID) [PMID 34079125]; RAD50 (IntAct/DIP/BioGRID/HPRD) [PMID 10888888, 15100233, 15383534, 19287395, 22939629, 35831314]; RAD51 (BioGRID) [PMID 15316005]; RADX (BioGRID) [PMID 34079125]; RAI1 (BioGRID) [PMID 34079125]; RASA1 (IntAct/DIP) [PMID 25531777]; RASSF5 (HPRD) [PMID 12845325]; RB1 (BioGRID) [PMID 34079125]; RBBP6 (BioGRID) [PMID 34079125]; RBBP9 (IntAct/BioGRID) [PMID 21044950]; RBM22 (BioGRID) [PMID 34079125]; RBM27 (BioGRID) [PMID 34079125]; RBM5 (BioGRID) [PMID 34079125].
TERF2IP interacts with RCOR1 (BioGRID) [PMID 34079125]; RECQL4 (IntAct/BioGRID) [PMID 21044950, 29229926]; RECQL5 (BioGRID) [PMID 34079125]; RFC1 (BioGRID) [PMID 34079125]; RFC4 (BioGRID) [PMID 34079125]; RFX1 (BioGRID) [PMID 34079125]; RFX5 (BioGRID) [PMID 34079125]; RGMA (IntAct/BioGRID) [PMID 21044950]; RIF1 (BioGRID) [PMID 12753906, 34079125]; RIGI (BioGRID) [PMID 32513696]; RNF20 (BioGRID) [PMID 34079125]; RNF40 (BioGRID) [PMID 34079125]; RPA1 (BioGRID) [PMID 34079125]; RPA2 (BioGRID) [PMID 34079125]; RPA3 (BioGRID) [PMID 34079125]; RPAP1 (IntAct/BioGRID) [PMID 21044950]; RPP25 (IntAct/BioGRID) [PMID 21044950]; RPP38 (BioGRID) [PMID 34079125]; RPP40 (BioGRID) [PMID 34079125]; RPRD1B (BioGRID) [PMID 34079125]; RPUSD2 (BioGRID) [PMID 34079125]; RREB1 (BioGRID) [PMID 34079125]; RSF1 (BioGRID) [PMID 34079125]; RSRC2 (BioGRID) [PMID 34079125]; RTF1 (BioGRID) [PMID 34079125].
TERF2IP interacts with S100P (IntAct/BioGRID) [PMID 21044950]; SALL2 (BioGRID) [PMID 34079125]; SAP130 (BioGRID) [PMID 34079125]; SAP18 (BioGRID) [PMID 34079125]; SAP30BP (BioGRID) [PMID 34079125]; SARNP (BioGRID) [PMID 34079125]; SART1 (BioGRID) [PMID 34079125]; SBDS (IntAct/BioGRID) [PMID 21044950]; SBNO1 (BioGRID) [PMID 34079125]; SCAF11 (BioGRID) [PMID 34079125]; SCLY (IntAct/BioGRID) [PMID 21044950]; SCRN2 (IntAct/BioGRID) [PMID 21044950]; SDE2 (BioGRID) [PMID 34079125]; SENP6 (BioGRID) [PMID 34079125]; SET (IntAct/BioGRID) [PMID 21044950]; SETD1A (BioGRID) [PMID 34079125]; SETD2 (BioGRID) [PMID 34079125]; SETX (BioGRID) [PMID 34079125]; SF3A3 (BioGRID) [PMID 34079125]; SF3B2 (BioGRID) [PMID 34079125]; SFSWAP (BioGRID) [PMID 34079125]; SLC16A3 (IntAct/BioGRID) [PMID 26496610]; SLC25A6 (IntAct) [PMID 21044950]; SLC4A1AP (BioGRID) [PMID 34079125]; SLU7 (BioGRID) [PMID 34079125].
TERF2IP interacts with SLX4 (IntAct/BioGRID) [PMID 19596235, 22902628, 31495888, 34187905, 37071664]; SLX4IP (BioGRID) [PMID 34187905]; SLX9 (BioGRID) [PMID 34079125]; SMARCA1 (BioGRID) [PMID 34079125]; SMARCA4 (BioGRID) [PMID 34079125]; SMARCC1 (BioGRID) [PMID 34079125]; SMARCC2 (IntAct/BioGRID) [PMID 21044950, 34079125]; SMCHD1 (BioGRID) [PMID 34079125]; SMNDC1 (BioGRID) [PMID 34079125]; SNCG (IntAct/BioGRID) [PMID 21044950]; SNIP1 (BioGRID) [PMID 30404004]; SNRPA (BioGRID) [PMID 35271311]; SNRPC (BioGRID) [PMID 35271311]; SNRPF (BioGRID) [PMID 35271311]; SNW1 (BioGRID) [PMID 34079125]; SP100 (IntAct/BioGRID) [PMID 21044950]; SPAG7 (BioGRID) [PMID 34079125]; SPEN (BioGRID) [PMID 34079125]; SRCAP (BioGRID) [PMID 34079125]; SREK1 (BioGRID) [PMID 34079125]; SRP14 (BioGRID) [PMID 33961781]; SRRM2 (BioGRID) [PMID 34079125]; SRSF11 (BioGRID) [PMID 34079125]; SSRP1 (BioGRID) [PMID 35271311]; STEEP1 (BioGRID) [PMID 34079125].
TERF2IP interacts with STK24 (BioGRID) [PMID 35831314]; STN1 (IntAct) [PMID 19648609]; STXBP1 (IntAct) [PMID 31413325]; SUGP1 (BioGRID) [PMID 34079125]; SUGP2 (BioGRID) [PMID 34079125]; SUPT3H (BioGRID) [PMID 34079125]; SUPT5H (BioGRID) [PMID 34079125]; SUPT6H (BioGRID) [PMID 34079125]; SUPT7L (BioGRID) [PMID 34079125]; SUZ12 (BioGRID) [PMID 34079125]; SYMPK (BioGRID) [PMID 34079125]; TADA2B (IntAct/BioGRID) [PMID 26186194, 28514442, 33961781]; TAF1 (BioGRID) [PMID 34079125]; TAF4 (BioGRID) [PMID 34079125]; TAF5L (BioGRID) [PMID 34079125]; TAF6 (BioGRID) [PMID 34079125]; TAF6L (BioGRID) [PMID 34079125]; TAF9 (BioGRID) [PMID 34079125]; TAF9B (BioGRID) [PMID 34079125]; TALDO1 (IntAct/BioGRID) [PMID 21044950]; TASOR (BioGRID) [PMID 34079125]; TASOR2 (BioGRID) [PMID 34079125]; TBC1D10A (IntAct/BioGRID) [PMID 21044950]; TBCA (IntAct/BioGRID) [PMID 21044950]; TBL1XR1 (BioGRID) [PMID 34079125].
TERF2IP interacts with TCERG1 (BioGRID) [PMID 34079125]; TCF20 (BioGRID) [PMID 34079125]; TDRKH (BioGRID) [PMID 33961781]; TERF1 (BIND/IntAct/DIP/BioGRID/HPRD) [PMID 15316005, 15383534, 16880378, 26186194, 26496610, 33961781]; TERF2 (BIND/IntAct/DIP/BioGRID/HPRD) [PMID 10850490, 10888888, 15100233, 15316005, 15383534, 16880378 and 19 more]; TFAP4 (BioGRID) [PMID 19505873]; THOC1 (BioGRID) [PMID 34079125]; THOC2 (BioGRID) [PMID 34079125]; TINF2 (IntAct/DIP/BioGRID/HPRD) [PMID 15181449, 15316005, 15383534, 16880378, 19287395, 26496610 and 2 more]; TJP1 (BioGRID) [PMID 35831314]; TMSB10 (IntAct/BioGRID) [PMID 21044950]; TMSB4Y (IntAct/BioGRID) [PMID 21044950]; TOP1 (BioGRID) [PMID 35271311]; TOP2A (BioGRID) [PMID 34079125]; TOPBP1 (BioGRID) [PMID 34079125]; TOR1AIP1 (IntAct/BioGRID) [PMID 21044950]; TPX2 (BioGRID) [PMID 34079125]; TRIM24 (BioGRID) [PMID 34079125]; TRIM28 (BioGRID) [PMID 34079125]; TRIM33 (BioGRID) [PMID 34079125]; TRIM67 (BioGRID) [PMID 36215168]; TRIP12 (BioGRID) [PMID 34079125]; TRMT5 (BioGRID) [PMID 34079125]; TRMT6 (BioGRID) [PMID 34079125]; TSSC4 (IntAct/BioGRID) [PMID 21044950].
TERF2IP interacts with TWF2 (IntAct/BioGRID) [PMID 21044950]; U2SURP (BioGRID) [PMID 34079125]; UBA2 (BioGRID) [PMID 34079125]; UBTF (BioGRID) [PMID 34079125]; UBXN7 (BioGRID) [PMID 34079125]; UCHL1 (IntAct/BioGRID) [PMID 21044950, 29126443]; UIMC1 (BioGRID) [PMID 34079125]; USP28 (BioGRID) [PMID 34079125]; USP48 (BioGRID) [PMID 34079125]; UTP14A (BioGRID) [PMID 34079125]; VGLL4 (IntAct/BioGRID) [PMID 21044950]; VPS72 (BioGRID) [PMID 34079125]; WAPL (BioGRID) [PMID 34079125]; WBP11 (BioGRID) [PMID 34079125]; WDFY3 (IntAct/BioGRID) [PMID 26496610]; WDHD1 (BioGRID) [PMID 34079125]; WDR33 (BioGRID) [PMID 34079125]; WDR5 (IntAct/BioGRID) [PMID 21044950]; WDR70 (BioGRID) [PMID 34079125]; WDR82 (BioGRID) [PMID 34079125]; WIPI2 (IntAct/BioGRID) [PMID 21044950]; WIZ (BioGRID) [PMID 34079125]; WRAP73 (BioGRID) [PMID 34079125]; WRNIP1 (BioGRID) [PMID 34079125]; WTAP (BioGRID) [PMID 34079125].
TERF2IP interacts with XAB2 (BioGRID) [PMID 34079125]; XAGE1A (IntAct/BioGRID) [PMID 28514442]; XAGE1B (IntAct/BioGRID) [PMID 28514442]; XAGE2 (IntAct/BioGRID) [PMID 21044950]; XPO1 (IntAct/BioGRID) [PMID 21044950]; XRCC1 (BioGRID) [PMID 34079125]; XRCC4 (BioGRID) [PMID 34079125]; XRCC5 (IntAct/BioGRID/HPRD) [PMID 15100233, 15383534, 35831314]; XRCC6 (IntAct/BioGRID) [PMID 15100233, 15383534, 21044950, 26496610, 34079125, 35831314]; XRN2 (BioGRID) [PMID 34112789]; YEATS2 (BioGRID) [PMID 34079125]; YJU2 (BioGRID) [PMID 34079125]; ZBTB10 (BioGRID) [PMID 30629181, 34079125]; ZBTB2 (BioGRID) [PMID 33961781]; ZBTB21 (BioGRID) [PMID 34079125]; ZC3H10 (BioGRID) [PMID 33961781]; ZC3H11A (BioGRID) [PMID 34079125]; ZC3H14 (BioGRID) [PMID 34079125]; ZC3H18 (BioGRID) [PMID 34079125]; ZC3H4 (BioGRID) [PMID 34079125]; ZCCHC8 (BioGRID) [PMID 34079125]; ZEB1 (BioGRID) [PMID 34079125]; ZGPAT (BioGRID) [PMID 24981860]; ZHX3 (BioGRID) [PMID 34079125]; ZMAT2 (BioGRID) [PMID 34079125].
TERF2IP interacts with ZMYM1 (BioGRID) [PMID 34079125]; ZMYM2 (BioGRID) [PMID 34079125]; ZMYM3 (BioGRID) [PMID 34079125]; ZMYM4 (BioGRID) [PMID 34079125]; ZMYND8 (BioGRID) [PMID 34079125]; ZNF131 (BioGRID) [PMID 34079125]; ZNF146 (HPRD) [PMID 15838871]; ZNF148 (BioGRID) [PMID 34079125]; ZNF280C (BioGRID) [PMID 34079125]; ZNF281 (BioGRID) [PMID 34079125]; ZNF292 (BioGRID) [PMID 34079125]; ZNF318 (BioGRID) [PMID 34079125]; ZNF362 (BioGRID) [PMID 34079125]; ZNF414 (IntAct/BioGRID) [PMID 21044950]; ZNF444 (BioGRID) [PMID 33961781]; ZNF507 (BioGRID) [PMID 34079125]; ZNF512B (BioGRID) [PMID 34079125]; ZNF536 (BioGRID) [PMID 34079125]; ZNF592 (BioGRID) [PMID 34079125]; ZNF608 (BioGRID) [PMID 34079125]; ZNF609 (BioGRID) [PMID 34079125]; ZNF638 (BioGRID) [PMID 34079125]; ZNF644 (BioGRID) [PMID 34079125]; ZNF687 (BioGRID) [PMID 34079125]; ZNF830 (BioGRID) [PMID 34079125].
TERF2IP interacts with ZRANB1 (BioGRID) [PMID 35944360]; ZRANB2 (BioGRID) [PMID 34079125]; ZSCAN18 (BioGRID) [PMID 34079125]; ZZZ3 (BioGRID) [PMID 34079125].
TERF2IP is in a complex with ACD (IntAct/CORUM) [PMID 14681455, 15181449, 15316005, 15383534, 20125188, 21346783 and 3 more]; MRE11 (CORUM) [PMID 15100233, 15383534]; PARP1 (CORUM) [PMID 15100233]; POT1 (IntAct/CORUM) [PMID 14681455, 15181449, 15316005, 15383534, 20125188, 21346783 and 3 more]; RAD50 (CORUM) [PMID 15100233, 15316005, 15383534]; TERF1 (IntAct/CORUM) [PMID 14681455, 15181449, 15316005, 15383534, 20125188, 21346783 and 3 more]; TERF2 (IntAct/CORUM) [PMID 14681455, 15100233, 15181449, 15316005, 15383534, 20125188 and 4 more]; TINF2 (IntAct/CORUM) [PMID 14681455, 15181449, 15316005, 15383534, 20125188, 21346783 and 3 more]; TNKS (CORUM) [PMID 15316005]; XRCC5 (CORUM) [PMID 15100233, 15383534]; XRCC6 (CORUM) [PMID 15100233, 15383534].